# Syk Inhibitor II

Organism: Homo sapiens
Source: DSigDB
Evidence: kinase inhibitor profiling, RBC panel

Targets (2):
- CHEK2 (checkpoint kinase 2): 11.51% of control activity at 0.5uM
- PRKD3 (protein kinase D3): 13.5% of control activity at 0.5uM
